# Ubiquitins (UB)

Organism: Homo sapiens
Source: HGNC gene groups

Ubiquitin is produced by four distinct genes: two of these, UBA52 and RPS27A, encode a single copy fused to ribosomal subunits, whereas the other two, UBB and UBC, are polyubiquitin genes encoding three and nine head-to-tail repeats of ubiquitin, respectively. Free ubiquitin is cleaved from these gene products by peptidases that belong to the deubiquitylating family of enzymes (DUBs). Ubiquitylation principally occurs at lysine residues of substrate proteins, creating an isopeptide bond. Ubiquitination was initially recognised as a signal for proteasome-mediated degradation but is now known to be fundamental to the control of many cellular processes. References: PMID:24650902.

Members (4):
- UBC (ubiquitin C)
- UBA52 (ubiquitin A-52 residue ribosomal protein fusion product 1)
- UBB (ubiquitin B)
- RPS27A (ribosomal protein S27a)

Identifier: HGNC group 3484
